GO term: inositol oxygenase activity
Species: Danio rerio
Database: Gene Ontology annotations
Description: Catalysis of the reaction: myo-inositol + O2 = D-glucuronate + H2O + H+.
Identifier: GO:0050113
Synonyms: myo-inositol oxygenase activity
Parent terms: is a monooxygenase activity; is a oxidoreductase activity, acting on single donors with incorporation of molecular oxygen
Aspect: molecular function
Evidence codes: IBA biological aspect of ancestor; IEA electronic annotation; ISS sequence or structural similarity

Genes annotated directly (1):
- miox (myo-inositol oxygenase): enables, IEA; ISS; IBA
